peroxidase inhibitor activity
Sus scrofa, Gene Ontology annotations

Binds to and stops, prevents or reduces the activity of peroxidase.

Identifier: GO:0036479
Parent terms: is a enzyme inhibitor activity
Aspect: molecular function
Evidence codes: IEA electronic annotation

Genes annotated directly (2):
- HDAC6 (histone deacetylase 6): enables, IEA
- LRRK2 (leucine rich repeat kinase 2): enables, IEA
